trans-synaptic signaling by neuropeptide
Drosophila melanogaster, Gene Ontology annotations

Cell-cell signaling between presynapse and postsynapse mediated by a peptide ligand crossing the synaptic cleft.

Identifier: GO:0099540
Parent terms: is a trans-synaptic signaling; is a synaptic signaling via neuropeptide
Aspect: biological process
Evidence codes: IDA direct assay; IMP mutant phenotype

Genes annotated directly (1):
- Alk (Anaplastic lymphoma kinase): involved in, IDA (occurs in neuromuscular junction) PMID:22949158; IMP (occurs in neuromuscular junction) PMID:22949158
